Organism: Danio rerio
Source: ZFIN single-gene phenotypes, by affected structure or process (part 8 of 15)
Aspect: zebrafish anatomy
Further genes annotated only to more specific terms: 4075

Genes whose perturbation gives this phenotype, continued:
- bmp2b: (wholly dorsalized) bmp2b<tc300a/tc300a> ZDB-PUB-970210-21; (wholly dorsalized) bmp2b<ta72a/ta72a> ZDB-PUB-000824-21; (morphology) WT + MO2-bmp2b ZDB-PUB-160501-3; 22 more
- stub1: (decreased length) stub1<zf3824/zf3824> (TL) ZDB-PUB-211012-6; (decreased weight) stub1<zf3824/zf3824> (TL) ZDB-PUB-211012-6
- anh: (degenerate) anh<m149/m149> (AB) ZDB-PUB-970210-18; (anterior-posterior axis apoptotic) anh<m767/m767> (AB) ZDB-PUB-970210-18; (degenerate) anh<m403/m403> (AB) ZDB-PUB-970210-18
- unm_tw17b: (shape) unm_tw17b<tw17b> ZDB-PUB-060503-2
- rpl35: (primitive neurectodermal tumor increased amount) rpl35<hi258Tg/+> ZDB-PUB-180530-29; (decreased size) rpl35<hi258Tg/+> (AB/TU) ZDB-PUB-090106-5; (viability) rpl35<hi258Tg/hi258Tg> ZDB-PUB-040708-1; 3 more
- atr: (decreased amount) WT + MO1-atr ZDB-PUB-160226-15; (anterior-posterior axis increased curvature) WT + MO1-atr ZDB-PUB-160226-15; (anterior-posterior axis increased curvature) WT + MO2-atr ZDB-PUB-160226-15
- chchd4a: (decreased life span) chchd4a<bns292/bns292>; cms1Tg ZDB-PUB-181127-22; (lactate increased amount) chchd4a<bns292/bns292> (AB) ZDB-PUB-181127-22; (glucose decreased amount) chchd4a<bns292/bns292> (AB) ZDB-PUB-181127-22; 4 more
- g6pd: (increased amount) TU + MO1-g6pd + MO2-g6pd ZDB-PUB-180111-7; (NADPH decreased amount) AB + CRISPR1-g6pd ZDB-PUB-181004-3; (reactive oxygen species increased amount) AB + CRISPR1-g6pd ZDB-PUB-181004-3; 1 more
- ppp1cb: (anterior-posterior axis curved) WT + MO2-ppp1cb ZDB-PUB-130927-15; (anterior-posterior axis shortened) WT + MO2-ppp1cb ZDB-PUB-130927-15; (anterior-posterior axis decreased length) WT + MO2-ppp1cb ZDB-PUB-130927-15
- ddx39ab: (absent) ddx39ab<nju203Gt/nju203Gt> ZDB-PUB-180418-14; (curved) ddx39ab<nju203Gt/nju203Gt> ZDB-PUB-180418-14; (decreased amount) ddx39ab<nju203Gt/nju203Gt> ZDB-PUB-180418-14; 3 more
- vangl1: (decreased length) WT + CRISPR1-vangl1 + CRISPR2-vangl1 ZDB-PUB-190907-3
- ambra1a: (dead) WT + MO2-ambra1a ZDB-PUB-130201-15; (deformed) WT + MO1-ambra1a + MO4-tp53 ZDB-PUB-130201-15; (refractivity) AB + MO1-ambra1a ZDB-PUB-140613-2; 6 more
- eef1g: (decreased weight) eef1g<hi14Tg/hi14Tg> ZDB-PUB-991102-1; (decreased size) eef1g<hi14Tg/hi14Tg> ZDB-PUB-991102-1; (decreased size) eef1g<hi14Tg/hi14Tg> ZDB-PUB-040708-1; 1 more
- stx16 (syntaxin 16): (increased curvature) zf106Tg + MO2-stx16 + MO4-tp53 ZDB-PUB-130604-15; (increased curvature) zf106Tg + MO1-stx16 + MO4-tp53 ZDB-PUB-130604-15
- pun: (viability) pun<te380/te380> ZDB-PUB-970210-9; (viability) pun<tp219d/tp219d> ZDB-PUB-970210-9; (lethal (sensu genetics)) pun<tl39/tl39> ZDB-PUB-060503-2; 5 more
- kdm4c: (viability) li1Tg + MO2-kdm4c ZDB-PUB-220827-21; (semi-viable) li1Tg + MO2-kdm4c ZDB-PUB-220827-21
- drll.3: (decreased amount) AB + MO1-drll.3 ZDB-PUB-140724-10
- ripk2: (decreased amount) ripk2<ihb47/ihb47> (AB/TU) ZDB-PUB-180426-16; (increased amount) ripk2<ihb47/ihb47> (AB/TU) ZDB-PUB-180426-16; (viability) ripk2<ihb47/ihb47> (AB/TU) ZDB-PUB-180426-16; 3 more
- unm_tm340: (shape) unm_tm340<tm340> ZDB-PUB-060503-2
- ca10b (carbonic anhydrase 10 (inactive)b): (dead) AB/TL + MO1-ca10b ZDB-PUB-150729-2; (movement quality) AB/TL + MO2-ca10b ZDB-PUB-150729-2; (decreased mobility) AB/TL + MO2-ca10b ZDB-PUB-150729-2; 2 more
- rag2: (decreased life span) rag2<fb101/fb101> (AB) ZDB-PUB-161105-14; (sterile) rag2<fb101/fb101> (AB) ZDB-PUB-161105-14
- pkd1a: (increased amount) pkd1a<zf1067/zf1067> ZDB-PUB-161224-10
- grm8b: (increased amount) grm8b<wue103/wue103> ZDB-PUB-220701-2
- edn1: (lethal (sensu genetics)) edn1<tf216b/tf216b> ZDB-PUB-060503-2
- pigk: (movement behavioral quality) WT + MO2-pigk ZDB-PUB-150703-15; (movement quality) pigk<tt261/tt261> ZDB-PUB-970210-36; (viability) pigk<tt261/tt261> ZDB-PUB-970210-34; 1 more
- unm_tc313: (decreased length) unm_tc313<tc313/tc313> ZDB-PUB-970210-9; (decreased length) unm_tc313<tc313> ZDB-PUB-060503-2
- pde4d: (bent) WT + MO1-pde4d ZDB-PUB-131204-10; (bent) WT + MO2-pde4d ZDB-PUB-131204-10; (decreased length) WT + MO1-pde4d ZDB-PUB-131204-10; 1 more
- aida: (wholly dorsalized) WT + MO1-aida ZDB-PUB-070813-12
- unm_tm81: (uncoordinated) unm_tm81<tm81/tm81> ZDB-PUB-970210-19
- fis1: (mitochondrion morphology) WT + MO2-fis1 ZDB-PUB-160809-10; (mitochondrion morphology) WT + MO1-fis1 ZDB-PUB-160809-10
- lama2: (decreased speed) lama2<cl501/cl501> (AB) ZDB-PUB-120907-20; (viability) lama2<cl501/cl501> (AB) ZDB-PUB-120907-20; (decreased size) lama2<cl501/cl501> (AB) ZDB-PUB-120907-20
- unm_tt254b: (decreased mobility) unm_tt254b<tt254b/tt254b> ZDB-PUB-970210-34
- gja1b: (decreased length) gja1b<tl28d/+> ZDB-PUB-970108-4; (decreased amount) gja1b<lh10/lh10> ZDB-PUB-210812-7; (dead) gja1b<tl28d/tl28d> ZDB-PUB-160430-1; 8 more
- spegb (striated muscle enriched protein kinase b): (lethal (sensu genetics)) spegb<hsc192/hsc192> (AB) ZDB-PUB-220317-6
- magi3b: (anterior-posterior axis curved) AB + MO1-magi3b ZDB-PUB-140821-3
- unm_sj40: (decreased life span) unm_sj40<sj40/sj40>; sj1Tg; y1Tg ZDB-PUB-170404-17
- mkks: (anterior-posterior axis decreased length) WT + MO1-mkks ZDB-PUB-051214-11; (anterior-posterior axis decreased length) WT + MO1-mkks ZDB-PUB-060412-8; (anterior-posterior axis decreased length) WT + MO1-mkks ZDB-PUB-131205-1; 3 more
- rb1: (lethal (sensu genetics)) rb1<te226a/te226a> ZDB-PUB-060503-2; (decreased life span) rb1<sm11/sm11> ZDB-PUB-171213-5; (decreased amount) rb1<sm11/sm11> ZDB-PUB-171213-5; 9 more
- alg13: (decreased size) AB + MO1-alg13 ZDB-PUB-100105-30
- sah: (lethal (sensu genetics)) sah<tq251e/tq251e> ZDB-PUB-060503-2; (movement quality) sah<tq251e/tq251e> ZDB-PUB-970210-20; (viability) sah<tq251e/tq251e> ZDB-PUB-970210-20
- olfm1a: (decreased length) WT + MO1-olfm1a ZDB-PUB-080801-19; (colorless) WT + MO1-olfm1a ZDB-PUB-080801-19
- cftr: (decreased amount) cftr<scu102/+> ZDB-PUB-180223-25; (decreased amount) AB + MO2-cftr ZDB-PUB-180223-25; (decreased amount) cftr<scu101/scu101> (AB) ZDB-PUB-180624-4; 4 more
- pla2g6: (decreased size) TL + MO1-pla2g6 + MO4-tp53 ZDB-PUB-180119-5; (decreased amount) TL + MO1-pla2g6 + MO4-tp53 ZDB-PUB-180119-5; (increased amount) TL + MO1-pla2g6 + MO4-tp53 ZDB-PUB-180119-5
- unm_th242b: (shape) unm_th242b<th242b> ZDB-PUB-060503-2
- unm_tz249: (quality) unm_tz249<tz249> ZDB-PUB-060503-2
- awa: (uncoordinated) awa<tm17/tm17> ZDB-PUB-970210-19; (viability) awa<tm17/tm17> ZDB-PUB-970210-19; (lethal (sensu genetics)) awa<tm17/tm17> ZDB-PUB-060503-2
- zeb1b: (morphology) WT + MO3-zeb1b ZDB-PUB-130801-2; (anterior-posterior axis shortened) WT + MO3-zeb1b ZDB-PUB-130801-2
- nkx2.2a: (decreased length) WT + MO3-nkx2.2a ZDB-PUB-070310-3; (decreased length) WT + MO2-nkx2.2a + MO3-nkx2.2a ZDB-PUB-070310-3; (decreased length) WT + MO2-nkx2.2a ZDB-PUB-070310-3
- tamm41: (increased amount) tamm41<rj109/rj109> ZDB-PUB-190303-7
- ahctf1 (AT-hook containing transcription factor 1): (lethal (sensu genetics)) ahctf1<ti262c/ti262c> ZDB-PUB-060503-2
- unm_m105: (shape) unm_m105<m105> (AB) ZDB-PUB-060503-2
- dsl: (decreased life span) dsl<nt8/nt8> (AB) ZDB-PUB-011217-9; (dead) dsl<nt8/nt8> (AB) ZDB-PUB-011217-9
- dock4a: (decreased size) w25Tg + MO1-dock4a ZDB-PUB-080722-32
- kif2a: (absent) kif2a<lv102/lv102> ZDB-PUB-210819-1
- ptpn9a: (decreased length) WT + MO1-ptpn9a ZDB-PUB-140513-152
- myo5b: (dead) myo5b<tt221/tt221> ZDB-PUB-970210-21; (dead) myo5b<tk38/tk38> ZDB-PUB-970210-21; (increased amount) myo5b<tt221/tt221> ZDB-PUB-210928-19; 3 more
- apoba: (decreased amount) apoba<wz26/wz26> ZDB-PUB-210709-9
- aanat2: (decreased amount) aanat2<sus013/sus013> ZDB-PUB-170707-6; (increased amount) aanat2<sus013/sus013> ZDB-PUB-170707-6; (melatonin decreased amount) aanat2<sus013/sus013>; nz117Tg ZDB-PUB-170707-6
- clstn1: (decreased amount) clstn1<uw7/uw7> ZDB-PUB-170508-7
- phf6 (PHD finger protein 6): (decreased amount) phf6<cmg105/+> ZDB-PUB-201201-2
- grk4: (increased amount) WT + MO3-grk4 ZDB-PUB-230223-65
- pcsk5a: (decreased size) WT + MO1-pcsk5a ZDB-PUB-101011-29
- dhx16: (anterior-posterior axis bent) AB + MO1-dhx16 ZDB-PUB-110328-1; (anterior-posterior axis decreased length) dhx16<hi4049Tg/hi4049Tg> ZDB-PUB-110328-1; (viability) dhx16<hi4049Tg/hi4049Tg> ZDB-PUB-040708-1; 5 more
- sec23b: (dead) sec23b<mi4004/mi4004> ZDB-PUB-180802-3; (lethal (sensu genetics)) WT + MO2-sec23b ZDB-PUB-090706-6; (decreased life span) sec23b<mi4004/mi4004> ZDB-PUB-180802-3
- egfra: (mitochondrial chromosome increased amount) egfra<kg134/+> ZDB-PUB-190627-15; (decreased amount) egfra<kg134/+> ZDB-PUB-190627-15; (dead) egfra<kg134/kg134> ZDB-PUB-190627-15; 1 more
- tollip: (increased amount) tollip<waw401/waw401> (AB/TL) ZDB-PUB-220506-4; (decreased amount) tollip<waw401/waw401> (AB/TL) ZDB-PUB-220506-4; (absent) tollip<waw401/waw401> (AB/TL) ZDB-PUB-220506-4
- asrgl1: (deformed) TL + MO2-asrgl1 + MO4-tp53 ZDB-PUB-160424-7; (deformed) TL + MO1-asrgl1 + MO4-tp53 ZDB-PUB-160424-7; (decreased life span) TL + MO1-asrgl1 + MO4-tp53 ZDB-PUB-160424-7; 5 more
- zranb1b: (decreased size) AB + MO1-zranb1b ZDB-PUB-100105-30
- usp33: (decreased size) WT + MO1-usp33 ZDB-PUB-100105-30
- ptger3: (decreased amount) WT + MO1-ptger3 ZDB-PUB-190523-3
- bbs9 (Bardet-Biedl syndrome 9): (anterior-posterior axis decreased length) WT + MO3-bbs9 ZDB-PUB-131107-5; (anterior-posterior axis decreased length) WT + MO3-bbs9 ZDB-PUB-140513-124; (anterior-posterior axis decreased length) WT + MO3-bbs9 ZDB-PUB-131205-1
- trappc9: (decreased amount) trappc9<scu305/scu305> (AB) ZDB-PUB-230707-40; (decreased amount) trappc9<scu306/scu306> (AB) ZDB-PUB-230707-40; (decreased amount) AB + MO1-trappc9 ZDB-PUB-230707-40; 4 more
- psm5: (lethal (sensu genetics)) psm5<zf121/zf121> (AB) ZDB-PUB-080826-21
- tet2 (tet methylcytosine dioxygenase 2): (increased amount) tet2<hsi12/hsi12> ZDB-PUB-211001-3; (decreased amount) tet2<hsi12/hsi12> ZDB-PUB-211001-3; (decreased length) tet2<hsi12/hsi12> ZDB-PUB-211001-3
- vegfd: (decreased amount) s843Tg + MO3-vegfd ZDB-PUB-140108-18
- fgfr1b: (decreased amount) fgfr1b<uc62/uc62> ZDB-PUB-190609-4
- pgk1: (dead) pgk1<x40/x40> ZDB-PUB-200428-2
- atp5pb: (viability) atp5pb<xu0363Gt/xu0363Gt> ZDB-PUB-110523-11
- mapk8b: (wholly ventralized) WT + MO1-mapk8b ZDB-PUB-070813-12
- fance: (decreased life span) fance<hg48/hg48> ZDB-PUB-181213-8
- kdm5c: (curved ventral) WT + MO1-kdm5c ZDB-PUB-100427-27; (curved ventral) WT + MO2-kdm5c ZDB-PUB-100427-27
- irx7: (lacks parts or has fewer parts of type retinal ganglion cell neuron projection) AB + MO3-irx7 ZDB-PUB-120430-19; (morphology) AB + MO3-irx7 ZDB-PUB-120430-19; (morphology) AB + MO2-irx7 ZDB-PUB-120430-19
- sec24d: (decreased length) AB + MO1-sec24d ZDB-PUB-100511-10; (decreased length) sec24d<m494/m494> (AB) ZDB-PUB-970210-31; (decreased length) sec24d<m606/m606> (AB) ZDB-PUB-100511-10
- zfhx4 (zinc finger homeobox 4): (decreased amount) AB/TL + MO1-zfhx4 ZDB-PUB-241220-1; (decreased amount) AB/TL + CRISPR1-zfhx4 + CRISPR2-zfhx4 + CRISPR3-zfhx4 + CRISPR4-zfhx4 + CRISPR5-zfhx4 ZDB-PUB-241220-1; (viability) AB/TL + MO1-zfhx4 ZDB-PUB-241220-1; 1 more
- znf281b: (decreased amount) AB/TU + CRISPR1-znf281b ZDB-PUB-240921-5; (deformed) AB/TU + CRISPR1-znf281b ZDB-PUB-240921-5; (decreased amount) AB/TU + CRISPR2-znf281b ZDB-PUB-240921-5; 1 more
- nipsnap1: (decreased amount) WT + CRISPR1-nipsnap1 + CRISPR2-nipsnap1 + CRISPR3-nipsnap1 ZDB-PUB-190416-9; (dead) WT + CRISPR1-nipsnap1 + CRISPR2-nipsnap1 + CRISPR3-nipsnap1 ZDB-PUB-190416-9; (decreased life span) WT + CRISPR1-nipsnap1 + CRISPR2-nipsnap1 + CRISPR3-nipsnap1 ZDB-PUB-190416-9; 3 more
- unm_tft60: (dead) unm_tft60<tft60/tft60> (AB) ZDB-PUB-110119-23
- lpar3: (reactive oxygen species increased amount) lpar3<cy52/cy52> ZDB-PUB-191114-10; (decreased mobility) lpar3<cy52/cy52> ZDB-PUB-191114-10; (decreased amount) lpar3<cy52/cy52> ZDB-PUB-191114-10; 3 more
- yob: (decreased length) yob<ty44d/ty44d> ZDB-PUB-970210-33
- rgs18: (anterior-posterior axis curved) AB + MO3-rgs18 ZDB-PUB-120207-16
- cnr1: (decreased amount) cnr1<zf679/zf679> (TU) ZDB-PUB-160218-3; (decreased amount) AB + MO7-cnr1 ZDB-PUB-160519-34; (increased amount) cnr1<zf679/zf679> (TU) ZDB-PUB-160218-3
- atp13a2: (dead) AB + MO1-atp13a2 ZDB-PUB-121121-18; (increased curvature) AB + MO1-atp13a2 + MO4-tp53 ZDB-PUB-121121-18; (dead) AB + MO1-atp13a2 + MO4-tp53 ZDB-PUB-121121-18; 1 more
- pdcd6ip: (movement quality) TU + MO2-pdcd6ip ZDB-PUB-181220-7; (decreased size) TU + MO1-pdcd6ip ZDB-PUB-181220-7; (decreased size) TU + MO2-pdcd6ip ZDB-PUB-181220-7
- gp9: (decreased amount) gp9<sm17/sm17>; la2Tg ZDB-PUB-210820-1
- lars1b: (increased amount) lars1b<oi3/oi3> (AB) ZDB-PUB-210418-12; (decreased amount) lars1b<oi3/oi3> (AB) ZDB-PUB-210418-12; (swimming behavior decreased process quality) lars1b<oi3/oi3> (AB) ZDB-PUB-210418-12; 3 more
- duox: (decreased length) duox<sa13017/sa13017> ZDB-PUB-190201-2; (decreased length) duox<sa13017/+>; duox<sa9892/+> ZDB-PUB-190201-2; (decreased length) duox<sa9892/sa9892> ZDB-PUB-190201-2
- sgcd: (absent) sgcd<ia401/ia401> ZDB-PUB-230827-52
- dgn: (necrotic) dgn<m94> (AB) ZDB-PUB-060503-2; (necrotic) dgn<m372> (AB) ZDB-PUB-060503-2
- phf5a: (curved) phf5a<hi1373Tg/hi1373Tg> ZDB-PUB-020521-9
- linc.sox4a: (decreased amount) linc.sox4a<zf3142/zf3142> ZDB-PUB-190507-8
- pyroxd1: (decreased amount) WT + MO1-pyroxd1 + MO2-pyroxd1 ZDB-PUB-161018-3; (decreased amount) WT + MO1-pyroxd1 ZDB-PUB-161018-3; (decreased amount) WT + MO2-pyroxd1 ZDB-PUB-161018-3
- runx2b: (ovate) WT + MO3-runx2b ZDB-PUB-080227-3; (wholly dorsalized) WT + MO3-runx2b ZDB-PUB-080227-3
- fto: (anterior-posterior axis curved) AB/TL + MO2-fto ZDB-PUB-140415-24; (dorsal-ventral axis shortened) AB/TL + MO1-fto ZDB-PUB-140415-24; (anterior-posterior axis curved) AB/TL + MO1-fto ZDB-PUB-140415-24
- zeb2b: (anterior-posterior axis decreased length) WT + MO2-zeb2b ZDB-PUB-080327-2; (anterior-posterior axis decreased length) WT + MO1-zeb2b ZDB-PUB-080327-2; (anterior-posterior axis curved ventral) WT + MO2-zeb2b ZDB-PUB-080327-2; 2 more
- prmt8b: (anterior-posterior axis decreased length) WT + MO2-prmt8b ZDB-PUB-130416-8
- csm: (circling) csm<tr279/tr279> ZDB-PUB-970210-34; (decreased behavioural activity) csm<tr279/tr279> ZDB-PUB-970210-34; (unbalanced) csm<tr279/tr279> ZDB-PUB-970210-34
- dct: (Melanin decreased amount) WT + MO1-dct ZDB-PUB-201027-5
- cacnb4a: (malformed) WIK + MO1-cacnb4a ZDB-PUB-080124-6; (dead) WIK + MO1-cacnb4a ZDB-PUB-080124-6
- knk: (shape) knk<cm16> ZDB-PUB-060503-2
- unm_m593: (shape) unm_m593<m593> (AB) ZDB-PUB-060503-2
- che: (shape) che<m285> (AB) ZDB-PUB-060503-2; (degenerate) che<m285/m285> (AB) ZDB-PUB-970210-18
- plxna4: (increased length) WIK + CRISPR1-plxna4 + CRISPR2-plxna4 ZDB-PUB-190122-2; (increased weight) WIK + CRISPR1-plxna4 + CRISPR2-plxna4 ZDB-PUB-190122-2; (decreased amount) plxna4<ca307/ca307> ZDB-PUB-230608-31
- bncr: (viable) bncr<vbc1/vbc1> (AB/TL) ZDB-PUB-180908-2
- gh1: (decreased weight) gh1<umo9/umo9> (AB) ZDB-PUB-190123-5; (decreased length) gh1<umo9/umo9> (AB) ZDB-PUB-190123-5; (viability) gh1<umo9/umo9> (AB) ZDB-PUB-190123-5; 6 more
- six2a: (spindle-shaped) WT + MO1-six2a ZDB-PUB-080306-31; (wholly ventralized) WT + MO2-six2a ZDB-PUB-080306-31; (spindle-shaped) WT + MO2-six2a ZDB-PUB-080306-31; 1 more
- pbx3b: (decreased amount) pbx3b<scm8/scm8> (AB) ZDB-PUB-181026-13
- samhd1a: (decreased amount) samhd1<umc103/umc103> (AB) ZDB-PUB-230324-37
- iqcb1: (curved ventral) WT + MO3-iqcb1 ZDB-PUB-080902-6; (curved dorsal) WT + MO3-iqcb1 ZDB-PUB-080902-6
- cndp1: (glycine decreased amount) cndp1<zf3243/zf3243> ZDB-PUB-190511-4; (alanine decreased amount) cndp1<zf3243/zf3243> ZDB-PUB-190511-4; (glycine decreased amount) cndp1<zf3242/zf3242> ZDB-PUB-190511-4; 12 more
- clic6: (anterior-posterior axis curved) AB + MO1-clic6 ZDB-PUB-140821-3
- epoa (erythropoietin a): (decreased amount) epoa<zf3144/+> ZDB-PUB-190828-5; (lethal (sensu genetics)) WT + MO1-epoa ZDB-PUB-070827-6; (increased amount) epoa<zf3144/zf3144> ZDB-PUB-190828-5; 4 more
- mir206-2: (increased amount) WT + MO3-mir206-2 ZDB-PUB-140102-13; (increased amount) AB + MO3-mir206-2 ZDB-PUB-170714-14; (decreased amount) AB + MO3-mir206-2 ZDB-PUB-170714-14
- col17a1b: (viability) WT + MO1-col17a1b ZDB-PUB-100806-2
- myb: (dead) myb<hkz3/hkz3> ZDB-PUB-110823-20; (decreased size) myb<t25127/t25127> ZDB-PUB-100910-45; (hemoglobin complex decreased amount) myb<t25127/t25127> ZDB-PUB-100910-45; 2 more
- emilin1a: (morphology) AB + MO1-emilin1a ZDB-PUB-200125-12
- unm_tu254: (decreased mobility) unm_tu254<tu254/tu254> ZDB-PUB-970210-34
- krit1: (lethal (sensu genetics)) krit1<m775/m775> (AB) ZDB-PUB-060503-2; (viability) krit1<m775/m775> (AB) ZDB-PUB-970210-24; (lethal (sensu genetics)) krit1<ty219c/ty219c> ZDB-PUB-060503-2
- dnaaf19: (lethal (sensu genetics)) dnaaf19<tn222a/tn222a> ZDB-PUB-060503-2; (viability) dnaaf19<tn222a/tn222a> ZDB-PUB-970210-11; (bent) dnaaf19<tn222a/tn222a> ZDB-PUB-170104-8
- elovl1a: (anterior-posterior axis increased curvature) WT + MO2-elovl1a ZDB-PUB-160415-3; (anterior-posterior axis increased curvature) WT + MO1-elovl1a ZDB-PUB-160415-3
- ptch2: (increased amount) ptch2<tc294z/tc294z> (TL, TU) ZDB-PUB-240822-6; (curved) ptch2<tc294z/tc294z> ZDB-PUB-080519-2; (decreased size) ptch2<tc294z/tc294z> ZDB-PUB-080519-2
- unga: (deformed) WT + MO1-unga ZDB-PUB-140513-134; (dead) WT + MO1-unga ZDB-PUB-140513-134
- ttc8: (anterior-posterior axis decreased length) TL + MO3-ttc8 ZDB-PUB-100726-9; (anterior-posterior axis decreased length) WT + MO1-ttc8 ZDB-PUB-131205-1
- timp2a: (decreased length) WT + MO1-timp2a ZDB-PUB-030527-17; (morphology) WT + MO1-timp2a ZDB-PUB-030527-17
- cln5: (lysosome decreased amount) WT + MO1-cln5 ZDB-PUB-220611-4; (oxygen metabolic process decreased process quality) WT + MO1-cln5 ZDB-PUB-220611-4; (swimming behavior decreased process quality) WT + MO1-cln5 ZDB-PUB-220611-4; 2 more
- nkap: (dead) nkap<zf3216/zf3216> (AB) ZDB-PUB-191008-1; (decreased life span) nkap<zf3216/zf3216> (AB) ZDB-PUB-191008-1; (viability) nkap<hi1477Tg/hi1477Tg> ZDB-PUB-040708-1
- igf2b: (edematous) AB/TU + MO1-igf2b + MO2-igf2b ZDB-PUB-090518-24; (wholly ventralized) AB + MO3-igf2b ZDB-PUB-090921-16; (decreased length) AB + MO3-igf2b ZDB-PUB-090921-16; 3 more
- otulina: (decreased amount) otulina<zf3104> ZDB-PUB-190717-2; (viability) otulina<zf3104> ZDB-PUB-190717-2
- tmem161b: (dead) tmem161b<uq4ks/uq4ks> ZDB-PUB-210220-2
- ftr82 (finTRIM family, member 82): (decreased amount) WT + MO2-ftr82 ZDB-PUB-170119-3; (decreased amount) la116Tg + MO2-ftr82 ZDB-PUB-170119-3
- smad7: (morphology) WT + MO2-smad7 ZDB-PUB-120510-3
- irx1a: (increased pigmentation) WT + MO3-irx1a ZDB-PUB-060210-6; (increased pigmentation) WT + MO2-irx1a ZDB-PUB-060210-6
- unm_tm97d: (viability) unm_tm97d<tm97d/tm97d> ZDB-PUB-970210-9
- dnmt3aa: (angular velocity) dnmt3aa<cy53/cy53> ZDB-PUB-201120-86; (reactive oxygen species increased amount) dnmt3aa<cy53/cy53> ZDB-PUB-201120-86; (citrate synthase activity process quality) dnmt3aa<zf3452/zf3452> (AB/TU) ZDB-PUB-210123-19; 5 more
- cdkn2aip (CDKN2A interacting protein): (decreased amount) ia4Tg + MO1-cdkn2aip ZDB-PUB-170419-3
- pappab: (decreased length) WT + MO1-pappab ZDB-PUB-130309-13
- nr1i2: (increased amount) nr1i2<sib3/sib3> (AB) ZDB-PUB-191011-28; (increased amount) nr1i2<sib4/sib4> (AB) ZDB-PUB-191011-28
- fzd2: (anterior-posterior axis decreased length) WT + MO2-fzd2 + MO3-fzd2 ZDB-PUB-010807-16; (oblong) WT + MO2-fzd2 + MO3-fzd2 ZDB-PUB-010807-16
- vps51: (dead) vps51<p9emcf/p9emcf> ZDB-PUB-100910-33; (viability) vps51<p9emcf/+> ZDB-PUB-100910-33
- dus: (lethal (sensu genetics)) dus<tq250/tq250> ZDB-PUB-060503-2; (viability) dus<tq250/tq250> ZDB-PUB-970210-34; (decreased mobility) dus<tq250/tq250> ZDB-PUB-970210-34
- llgl1: (viability) WT + MO2-llgl1 ZDB-PUB-090217-29; (decreased life span) llgl1<mw83/mw83> ZDB-PUB-200828-4
- hace1 (HECT domain and ankyrin repeat containing E3 ubiquitin protein ligase 1): (reactive oxygen species increased amount) AB + MO1-hace1 ZDB-PUB-171013-4
- tph1a: (dead) WT + CRISPR1-tph1a ZDB-PUB-130211-4; (morphology) WT + CRISPR1-tph1a ZDB-PUB-130211-4; (decreased amount) tph1a<ot203/ot203> ZDB-PUB-201208-14; 1 more
- dem: (shape) dem<m790> (AB) ZDB-PUB-060503-2
- nudt1 (nudix (nucleoside diphosphate linked moiety X)-type motif 1): (deoxyribonucleic acid composition) nudt1<uu1732/uu1732> ZDB-PUB-200308-5
- kat2a: (decreased amount) kat2a<co1007/co1007> (AB) ZDB-PUB-181115-3; (decreased amount) WT + CRISPR1-kat2a ZDB-PUB-171128-11; (dead) kat2a<co1007/co1007> (AB) ZDB-PUB-181115-3
- gnas: (lipid increased amount) AB + MO1-gnas + MO2-gnas ZDB-PUB-241218-8; (decreased amount) AB + MO1-gnas + MO2-gnas ZDB-PUB-241218-8; (NADH(2-) decreased amount) AB + MO1-gnas + MO2-gnas ZDB-PUB-241218-8
- hhex: (decreased life span) hhex<s721/s721> ZDB-PUB-191108-32; (decreased amount) hhex<s722/s722> ZDB-PUB-180715-2; (increased amount) hhex<s722/s722> ZDB-PUB-180715-2; 1 more
- itga7: (paralysed) WT + MO1-itga7 ZDB-PUB-080429-10; (paralysed) WT + MO2-itga7 ZDB-PUB-080429-10
- map2k4a: (wholly ventralized) WT + MO1-map2k4a ZDB-PUB-070813-12
- entpd5a: (dead) entpd5a<hu3718/hu3718> ZDB-PUB-121220-19
- rps9: (increased amount) rps9<la491/la491> (AB) ZDB-PUB-191022-3; (increased amount) rps9<la490/la490> (AB) ZDB-PUB-191022-3; (hemoglobin decreased amount) rps9<la490/la490> (AB) ZDB-PUB-191022-3; 3 more
- pip: (viability) pip<tq286e/tq286e> ZDB-PUB-970210-25; (lethal (sensu genetics)) pip<tq286e/tq286e> ZDB-PUB-060503-2
- ccdc136b: (ventral region decreased distribution) TU + MO1-ccdc136b ZDB-PUB-160802-6; (dorsal region increased distribution) TU + MO1-ccdc136b ZDB-PUB-160802-6; (decreased amount) TU + MO1-ccdc136b ZDB-PUB-160802-6; 4 more
- six6b: (decreased pigmentation) WT + MO2-six6b ZDB-PUB-170112-6
- mir128-1: (decreased amount) s883Tg + MO1-mir128-1 ZDB-PUB-200214-3
- cops6 (COP9 signalosome subunit 6): (wholly dorsalized) AB + MO1-cops6 ZDB-PUB-110426-5; (decreased size) AB + MO1-cops6 ZDB-PUB-100105-30
- slc31a1: (unpigmented) slc31a1<mbg2/mbg2> ZDB-PUB-180725-5; (mitochondrion decreased amount) slc31a1<mbg2/mbg2> ZDB-PUB-180725-5
- epm2a: (increased amount) epm2a<zf3794/zf3794> (AB) ZDB-PUB-250109-143; (decreased length) epm2a<zf3794/zf3794> (AB) ZDB-PUB-250109-143; (glycogen increased amount) epm2a<zf3794/zf3794> (AB) ZDB-PUB-250109-143; 2 more
- sug: (viability) sug<te352/te352> ZDB-PUB-970210-16; (lethal (sensu genetics)) sug<te352/te352> ZDB-PUB-060503-2
- ripply3: (decreased amount) ripply3<ci1010/ci1010> ZDB-PUB-190516-21
- rab18b: (decreased size) WT + MO2-rab18b ZDB-PUB-110512-8
- tll1 (tolloid-like 1): (wholly dorsalized) tll1<tc263a/tc263a> ZDB-PUB-970210-21; (lethal (sensu genetics)) tll1<tb241c/tb241c> (TU) ZDB-PUB-060503-2; (quality) tll1<tm124a/tm124a> (TU) ZDB-PUB-060503-2; 34 more
- jazf1b: (increased curvature) WT + MO1-jazf1b ZDB-PUB-100910-34; (curved ventral) WT + MO1-jazf1b ZDB-PUB-100910-34
- tsc2: (viability) tsc2<vu242/vu242> (AB) ZDB-PUB-101027-19; (viability) tsc2<vu242/vu242> ZDB-PUB-170911-1; (increased amount) tsc2<vu242/vu242> ZDB-PUB-170911-1; 3 more
- rltgr: (decreased length) AB/TU + MO1-rltgr ZDB-PUB-171019-6; (decreased length) AB/TU + MO2-rltgr ZDB-PUB-171019-6
- unm_m252: (shape) unm_m252<m252> (AB) ZDB-PUB-060503-2
- hot: (lethal (sensu genetics)) hot<tl20b/tl20b> ZDB-PUB-060503-2; (lethal (sensu genetics)) hot<tv49b/tv49b> ZDB-PUB-060503-2; (viability) hot<tv49b/tv49b> ZDB-PUB-970210-30; 4 more
- crebbpa: (decreased amount) WT + MO3-crebbpa ZDB-PUB-150812-3
- tia1l: (dead) WT + CRISPR1-tia1l ZDB-PUB-130211-4
- poc1b: (anterior-posterior axis curved ventral) AB/TU + MO1-poc1b ZDB-PUB-140722-9; (anterior-posterior axis curved ventral) AB/TU + MO2-poc1b ZDB-PUB-140722-9; (shortened) WT + MO1-poc1b ZDB-PUB-140716-16; 9 more
- unm_tk219c: (decreased mobility) unm_tk219c<tk219c/tk219c> ZDB-PUB-970210-34; (viability) unm_tk219c<tk219c/tk219c> ZDB-PUB-970210-34
- pcyt2: (decreased life span) AB + CRISPR2-pcyt2 ZDB-PUB-191023-11; (decreased length) AB + CRISPR1-pcyt2 ZDB-PUB-230322-34; (decreased amount) AB + CRISPR2-pcyt2 ZDB-PUB-191023-11; 4 more
- gli2a: (movement behavioral quality) gli2a<ty17a/ty17a> ZDB-PUB-970210-13; (lethal (sensu genetics)) gli2a<ty17a/ty17a> ZDB-PUB-060503-2; (movement behavioral quality) gli2a<ty17a/ty17a> ZDB-PUB-970210-11; 6 more
- mdn1: (decreased size) mdn1<sa1349/sa1349> (TL) ZDB-PUB-120207-1
- ndr2: (lacks all parts of type brain ventral region) ndr2<m294/m294> ZDB-PUB-110119-32; (shape) ndr2<tf219/tf219> ZDB-PUB-060503-2; (lethal (sensu genetics)) ndr2<tf219/tf219> ZDB-PUB-060503-2; 9 more
- mir19c: (decreased amount) WT + MO2-mir19c ZDB-PUB-161103-6; (increased amount) WT + MO2-mir19c ZDB-PUB-161103-6
- syne2b (spectrin repeat containing, nuclear envelope 2b): (decreased amount) syne2b<sdu37/sdu37> ZDB-PUB-210706-10
- ipo8: (ovate) ipo8<idv8/idv8> (TU) ZDB-PUB-210520-9; (dorsalized) ipo8<idv8/idv8> (TU) ZDB-PUB-210520-9; (viability) ipo8<idv8/+> (TU) ZDB-PUB-231206-4; 4 more
- gpr101: (decreased length) gpr101<y629/y629> (EKW) ZDB-PUB-201130-10; (decreased amount) gpr101<y629/y629> (EKW) ZDB-PUB-201130-10; (decreased length) gpr101<y630/y630> (EKW) ZDB-PUB-201130-10; 9 more
- pot1: (dead) pot1<whu306/whu306> ZDB-PUB-220607-27; (dead) pot1<whu307/whu307> ZDB-PUB-220607-27; (viability) pot1<whu307/whu307> ZDB-PUB-220607-27; 1 more
- washc4 (WASH complex subunit 4): (increased amount) WT + MO1-washc4 ZDB-PUB-180717-4; (decreased amount) WT + MO1-washc4 ZDB-PUB-180717-4; (absent) WT + MO2-washc4 ZDB-PUB-180717-4
- nr4a1: (decreased amount) nr4a1<xmu201/xmu201> (AB) ZDB-PUB-220514-5; (increased amount) nr4a1<xmu201/xmu201> (AB) ZDB-PUB-220514-5; (triglyceride increased amount) nr4a1<xmu201/xmu201> (AB) ZDB-PUB-220514-5; 15 more
- opa1: (decreased length) AB + MO1-opa1 ZDB-PUB-130408-11; (decreased amount) opa1<ucd16/+> ZDB-PUB-250410-7; (dead) AB + MO1-opa1 ZDB-PUB-130408-11; 2 more
- kif5aa: (increased amount) kif5aa<ic3024/ic3024> ZDB-PUB-150616-2; (increased amount) kif5aa<ic3023/ic3023> ZDB-PUB-150616-2; (decreased amount) kif5aa<ic3023/ic3023> ZDB-PUB-150616-2; 2 more
- ewsr1b: (lethal (sensu genetics)) WT + MO1-ewsr1b ZDB-PUB-071009-8
- abrab: (edematous) li1Tg + MO1-abrab ZDB-PUB-130905-7
- dysf (dysferlin, limb girdle muscular dystrophy 2B (autosomal recessive)): (decreased amount) AB + MO6-dysf ZDB-PUB-200225-32
- myo1cb: (increased amount) myo1cb<sa16637/sa16637> ZDB-PUB-240804-1
- usp16l: (decreased size) AB + MO1-usp16l ZDB-PUB-100105-30
- c3a.1: (malformed) WT + MO1-c3a.1 ZDB-PUB-140614-2; (decreased amount) c3a.1<sa31241/sa31241> ZDB-PUB-201002-161; (increased amount) c3a.1<sa31241/sa31241> ZDB-PUB-201002-161
- sla: (lethal (sensu genetics)) sla<ty112/ty112> ZDB-PUB-060503-2; (viability) sla<ty112/ty112> ZDB-PUB-970210-34; (viability) sla<th239/th239> ZDB-PUB-970210-34; 5 more
- nr1h4: (decreased amount) nr1h4<rdu81/rdu81> ZDB-PUB-210728-13; (increased amount) nr1h4<rdu81/rdu81> ZDB-PUB-210728-13
- twist1b: (wholly ventralized) WT + MO2-twist1b ZDB-PUB-111122-21; (wholly ventralized) WT + MO1-twist1b ZDB-PUB-111122-21
- tomt: (absent) tomt<nl16/nl16> ZDB-PUB-170524-6
- fut8a: (increased curvature) AB + MO1-fut8a ZDB-PUB-101115-20; (N-glycan fucosylation decreased occurrence) WT + MO1-fut8a ZDB-PUB-230109-6; (lacks all parts of type optic chiasm) AB + MO1-fut8a ZDB-PUB-101115-20; 4 more
- ammecr1: (decreased size) TU + MO3-ammecr1 ZDB-PUB-171204-36; (decreased size) TU + MO2-ammecr1 ZDB-PUB-171204-36; (decreased thickness) TU + MO3-ammecr1 ZDB-PUB-171204-36; 1 more
- psenen: (decreased size) WT + MO1-psenen + MO4-tp53 ZDB-PUB-060210-19; (decreased size) WT + MO1-psenen ZDB-PUB-060210-19
- apoc2: (decreased amount) apoc2<sd38/sd38> (AB) ZDB-PUB-170121-2; (lipid increased amount) apoc2<sd38/sd38> (AB) ZDB-PUB-180405-10; (hemoglobin decreased amount) apoc2<sd38/sd38> (AB) ZDB-PUB-180405-10; 3 more
- ccl19a.1: (wholly dorsalized) WT + MO1-ccl19a.1 ZDB-PUB-121019-8
- unm_m705: (shape) unm_m705<m705> (AB) ZDB-PUB-060503-2
- chg: (curved ventral) chg<m275/m275> (AB) ZDB-PUB-970210-10
- tp53bp2b: (anterior-posterior axis curved) AB + MO1-tp53bp2b ZDB-PUB-140821-3
- irf6: (decreased amount) irf6<zf2064> (TU) ZDB-PUB-170926-2; (decreased life span) irf6<zf2064/zf2064> ZDB-PUB-200626-7; (decreased amount) irf6<zf2064/zf2064> (TU) ZDB-PUB-201126-5; 1 more
- hmx1: (increased amount) hmx1<iro2/iro2> ZDB-PUB-220413-4; (decreased amount) hmx1<iro2/iro2> ZDB-PUB-220413-4; (decreased amount) hmx1<iro3/iro3> ZDB-PUB-210120-23
- clcc1: (dead) clcc1<nds201/nds201> ZDB-PUB-180830-9; (decreased life span) clcc1<nds201/nds201> ZDB-PUB-180830-9
- lrsam1: (decreased pigmentation) TL + MO2-lrsam1 ZDB-PUB-111027-44; (anatomical axis decreased length) TL + MO2-lrsam1 ZDB-PUB-111027-44; (anatomical axis decreased length) TL + MO1-lrsam1 ZDB-PUB-111027-44; 1 more
- cct3: (absent) cct3<sa1761/sa1761> ZDB-PUB-180111-12
- ctd: (decreased length) ctd<tc36/tc36> ZDB-PUB-970210-9; (decreased length) ctd<tc36/tc36> ZDB-PUB-060503-2; (lethal (sensu genetics)) ctd<tc36/tc36> ZDB-PUB-060503-2; 16 more
- pdcd10b: (dead) WT + MO5-pdcd10b ZDB-PUB-100702-18
- sox3: (decreased length) WT + MO1-sox3 + MO2-sox3 ZDB-PUB-080630-4
- klf8: (has fewer parts of type forerunner cell group) s870Tg + MO2-klf8 ZDB-PUB-170720-15; (has fewer parts of type forerunner cell group) s870Tg + MO1-klf8 ZDB-PUB-170720-15

Phenotype: whole organism
Anatomical structure that is an individual member of Danio rerio.
Identifier: ZFA:0001094
Synonyms: multi-cellular organism
Parent terms: is a anatomical structure
Child terms with annotated genes: male organism (192); female organism (191); compound organ (5034); embryonic structure (906); organism subdivision (4720); anatomical system (6111); portion of organism substance (709); cell (3146)
